nicotinamidase activity
Pseudomonas aeruginosa PAO1, Gene Ontology annotations

Catalysis of the reaction: nicotinamide + H2O = nicotinate + NH4+.

Identifier: GO:0008936
Parent terms: is a amidase activity
Aspect: molecular function
Evidence codes: IBA biological aspect of ancestor; IEA electronic annotation

Genes annotated directly (1):
- PA4918 (hypothetical protein): enables, IEA; IBA
